Disease: Bothnia retinal dystrophy
Species: Mus musculus
Database: Alliance of Genome Resources disease annotations
Description: A fundus dystrophy that is characterized by early onset of night blindness and decreased visual acuity that progresses to blindness in early adulthood, has material basis in mutation in RLBP1 gene.
Identifier: DOID:0050683
Synonyms: Vasterbotten dystrophy
Parent terms: is a fundus dystrophy; is a Hereditary Eye Diseases
Evidence codes: IEA electronic annotation; TAS traceable author statement

Associated genes (1):
- Rlbp1 (retinaldehyde binding protein 1): implicated, TAS (Rlbp1<tm1Jsa>) PMID:11301032 | implicated via orthology, IEA based on RLBP1 (Hsa), rlbp1a (Dre)
